# gel phase of interstitial matrix

Organism: Canis lupus familiaris
Source: Gene Ontology annotations
Aspect: cellular component
Evidence codes: IEA electronic annotation

Hydrogel filling the interstitial extracellular matrix space. Composed of proteoglycans such as hyaluronan and lectin-binding proteoglycans, SPOCK proteoglycans and small leucin-rich proteoglycan (SLRP).

Genes annotated directly: located in, IEA (11):
SPOCK3 HAPLN4 SPOCK1 NYX PODN OPTC OGN TSKU EPYC SPOCK2 OMD

Genes annotated directly: is active in, IEA (4):
- HAPLN1 (hyaluronan and proteoglycan link protein 1)
- HAPLN2 (hyaluronan and proteoglycan link protein 2)
- IMPG1 (interphotoreceptor matrix proteoglycan 1)
- IMPG2 (interphotoreceptor matrix proteoglycan 2)

Identifier: GO:0140150
Parent terms: is a external encapsulating structure; part of interstitial matrix
